Organism: Danio rerio
Source: Alliance of Genome Resources disease annotations
Evidence codes: IEA electronic annotation

Associated genes (16):
- mhc1zda (major histocompatibility complex class I ZDA): implicated via orthology, IEA based on HLA-A (Hsa), HLA-B (Hsa)
- mhc1zja (major histocompatibility complex class I ZJA): implicated via orthology, IEA based on HLA-A (Hsa), HLA-B (Hsa)
- mhc1zba (major histocompatibility complex class I ZBA): implicated via orthology, IEA based on HLA-A (Hsa), HLA-B (Hsa)
- mhc2dgb (major histocompatibility complex class II DGB gene): implicated via orthology, IEA based on HLA-DRB1 (Hsa)
- mhc2d8.45b1 (major histocompatibility complex class II d8.45b1): implicated via orthology, IEA based on HLA-DRB1 (Hsa)
- mhc1zfa (major histocompatibility complex class I ZFA): implicated via orthology, IEA based on HLA-A (Hsa), HLA-B (Hsa)
- mhc1uma (major histocompatibility complex class I UMA): implicated via orthology, IEA based on HLA-A (Hsa), HLA-B (Hsa)
- mhc2dbb (major histocompatibility complex class II DBB gene): implicated via orthology, IEA based on HLA-DRB1 (Hsa)
- mlx (MAX dimerization protein MLX): implicated via orthology, IEA based on MLX (Hsa)
- mhc1uba (major histocompatibility complex class I UBA): implicated via orthology, IEA based on HLA-A (Hsa), HLA-B (Hsa)
- mmp9 (matrix metallopeptidase 9): marker via orthology, IEA based on MMP9 (Hsa)
- mhc2dab (major histocompatibility complex class II DAB gene): implicated via orthology, IEA based on HLA-DRB1 (Hsa)
- mhc2dcb (major histocompatibility complex class II DCB gene): implicated via orthology, IEA based on HLA-DRB1 (Hsa)
- mhc1zea (major histocompatibility complex class I ZEA): implicated via orthology, IEA based on HLA-A (Hsa), HLA-B (Hsa)
- mmp30 (matrix metallopeptidase 30): marker via orthology, IEA based on MMP3 (Hsa)
- mhc1zca (major histocompatibility complex class I ZCA): implicated via orthology, IEA based on HLA-A (Hsa), HLA-B (Hsa)

Disease: Takayasu's arteritis
A vasculitis that involves inflammation of the aorta that carries blood from the heart to the rest of the body.
Identifier: DOID:2508
Synonyms: aortic arch arteritis; aortitis syndrome; idiopathic aortitis; pulseless disease; Takayasu's disease; Takayasu arteritis
Parent terms: is a Aortic Arch Syndromes; is a Arteritis; is a vascular skin disease
